microRNA set: CAUUUUU
Species: Gallus gallus
Database: miEAA, miRBase Seed family mature

microRNAs (1):
- gga-miR-153-5p
